# Ctr9 (CTR9 homolog, Paf1/RNA polymerase II complex component)

Organism: Mus musculus
Source: TransmiR v3, ChIP-seq

Level 1: binding at a predicted promoter (19):
mmu-mir-101c, mmu-mir-12191, mmu-mir-1894, mmu-mir-1983, mmu-mir-290a, mmu-mir-291a, mmu-mir-291b, mmu-mir-292a, mmu-mir-293, mmu-mir-294, mmu-mir-295, mmu-mir-5103, mmu-mir-5136, mmu-mir-6236, mmu-mir-6546, mmu-mir-688, mmu-mir-7029, mmu-mir-760, mmu-mir-8105

Level 2: binding at a promoter supported by high-throughput data (5):
mmu-mir-7070, mmu-mir-6955, mmu-mir-5623, mmu-mir-6907, mmu-mir-1943
